Organism: Mus musculus
Source: Alliance of Genome Resources curated wild-type expression
Aspect: anatomical structure

Genes expressed here (24):
- Aicda (activation-induced cytidine deaminase): (TS28, RNA in situ) PMID:23920106; (TS25, RNA in situ) PMID:23920106
- Apobec1 (apolipoprotein B mRNA editing enzyme, catalytic polypeptide 1): (TS28, RNA in situ) PMID:23920106
- Apobec2 (apolipoprotein B mRNA editing enzyme, catalytic polypeptide 2): (TS28, RNA in situ) PMID:23920106; (TS25, RNA in situ) PMID:23920106
- Apobec3 (apolipoprotein B mRNA editing enzyme, catalytic polypeptide 3): (TS25, RNA in situ) PMID:23920106; (TS28, RNA in situ) PMID:23920106
- Chd2 (chromodomain helicase DNA binding protein 2): (TS28, RNA in situ) PMID:23920106; (TS25, RNA in situ) PMID:23920106
- Dnmt1 (DNA methyltransferase 1): (TS25, RNA in situ) PMID:23920106
- Dnmt3a (DNA methyltransferase 3A): (TS28, RNA in situ) PMID:23920106; (TS25, RNA in situ) PMID:23920106
- Dnmt3b (DNA methyltransferase 3B): (TS25, RNA in situ) PMID:23920106
- Kit (Kit proto-oncogene receptor tyrosine kinase): (TS25, RNA in situ) PMID:21905163
- Kremen1 (kringle containing transmembrane protein 1): (TS25, RNA in situ) PMID:21905163
- Mbd2 (methyl-CpG binding domain protein 2): (TS25, RNA in situ) PMID:23920106; (TS28, RNA in situ) PMID:23920106
- Mbd4 (methyl-CpG binding domain protein 4): (TS25, RNA in situ) PMID:23920106
- Mlh1 (mutL homolog 1): (TS25, RNA in situ) PMID:23920106; (TS28, RNA in situ) PMID:23920106
- Msh2 (mutS homolog 2): (TS25, RNA in situ) PMID:23920106; (TS28, RNA in situ) PMID:23920106
- Pms2 (PMS1 homolog2, mismatch repair system component): (TS28, RNA in situ) PMID:23920106; (TS25, RNA in situ) PMID:23920106
- Rgs5 (regulator of G-protein signaling 5): (TS25, RNA in situ) PMID:21905163
- Smug1 (single-strand selective monofunctional uracil DNA glycosylase): (TS25, RNA in situ) PMID:23920106; (TS28, RNA in situ) PMID:23920106
- Tdg (thymine DNA glycosylase): (TS28, RNA in situ) PMID:23920106; (TS25, RNA in situ) PMID:23920106
- Tet1 (tet methylcytosine dioxygenase 1): (TS25, RNA in situ) PMID:23920106
- Tet2 (tet methylcytosine dioxygenase 2): (TS25, RNA in situ) PMID:23920106; (TS28, RNA in situ) PMID:23920106
- Tet3 (tet methylcytosine dioxygenase 3): (TS25, RNA in situ) PMID:23920106; (TS28, RNA in situ) PMID:23920106
- Trp63 (transformation related protein 63): (TS25, immunohistochemistry) PMID:21905163
- Ung (uracil DNA glycosylase): (TS25, RNA in situ) PMID:23920106; (TS28, RNA in situ) PMID:23920106
- Upk1b (uroplakin 1B): (TS25, RNA in situ) PMID:21905163

Further genes annotated to more specific terms (34):
- Amhr2 (anti-Mullerian hormone type 2 receptor)
- Baz2a (bromodomain adjacent to zinc finger domain, 2A)
- Cd24a (CD24a antigen)
- Cdh1 (cadherin 1)
- Eaf2 (ELL associated factor 2)
- Esrrg (estrogen-related receptor gamma)
- Fgf9 (fibroblast growth factor 9)
- Gata2 (GATA binding protein 2)
- Grhl2 (grainyhead like transcription factor 2)
- Ilf3 (interleukin enhancer binding factor 3)
- Jag1 (jagged 1)
- Kdm1a (lysine (K)-specific demethylase 1A)
- Krt20 (keratin 20)
- Krt7 (keratin 7)
- Lrp5 (low density lipoprotein receptor-related protein 5)
- Lrp6 (low density lipoprotein receptor-related protein 6)
- Mif (macrophage migration inhibitory factor (glycosylation-inhibiting factor))
- Pelo (pelota mRNA surveillance and ribosome rescue factor)
- Ptk2 (PTK2 protein tyrosine kinase 2)
- Rac1 (Rac family small GTPase 1)
- Rspo1 (R-spondin 1)
- Sema3c (sema domain, immunoglobulin domain (Ig), short basic domain, secreted, (semaphorin) 3C)
- Snai3 (snail family zinc finger 3)
- Sprr1a (small proline-rich protein 1A)
- Srd5a2 (steroid 5 alpha-reductase 2)
- Tmprss2 (transmembrane protease, serine 2)
- Upk3a (uroplakin 3A)
- Wdr77 (WD repeat domain 77)
- Wnt16 (WNT family member 16)
- Wnt2b (wingless-type MMTV integration siteWNT)
- Wnt3a (WNT family member 3A)
- Wnt4 (WNT family member 4)
- Wnt5a (WNT family member 5A)
- Wnt7b (WNT family member 7B)

Structure: intermediate cell layer of pelvic urethra of female
Identifier: EMAPA:36106
Parent terms: is a intermediate cell layer of pelvic urethra; part of epithelium of pelvic urethra of female
Child terms with annotated genes: intermediate cell layer of ventral pelvic urethra of female (39); intermediate cell layer of dorsal pelvic urethra of female (42)
